retinoid X receptor binding
Mus musculus, miEAA, miRPathDB GO Molecular function mature

microRNAs (1):
- mmu-let-7a-5p
